GO term: axon extension involved in axon guidance
Species: Macaca mulatta
Database: Gene Ontology annotations
Description: The long distance growth of a single cell process, that is involved in the migration of an axon growth cone, where the migration is directed to a specific target site by a combination of attractive and repulsive cues.
Identifier: GO:0048846
Parent terms: is a axon extension; part of axon guidance
Aspect: biological process
Evidence codes: IEA electronic annotation

Genes annotated directly: involved in, IEA (5):
NRP2, SEMA3F, SLIT1, SLIT2, SLIT3
